CDK5R2 (Homo sapiens): relations recorded in curated interaction databases

CDK5R2 interacts with ACTB (HPRD) [PMID 10683146]; ACTN1 (BioGRID/HPRD) [PMID 12223541]; CAMK2A (HPRD) [PMID 12223541]; CDK5 (HPRD) [PMID 10683146]; CHN1 (IntAct) [PMID 15013773]; HNF4A (BIND) [PMID 15767262]; NCOA2 (BIND) [PMID 15767262]; P2RX3 (BIND) [PMID 15767262]; RB1 (BIND) [PMID 15767262]; RNF123 (BioGRID) [PMID 29676528]; STAT3 (BIND) [PMID 16007214].
CDK5R2 is in a complex with CDK5 (IntAct) [PMID 14681455, 18507738].